# FGFR4 (fibroblast growth factor receptor 4)

Organism: Homo sapiens
Source: KEA3, STRING.bind library
Content: physical partners from STRING

Interacting proteins (102):
- ANOS1 (anosmin 1)
- CBL (Cbl proto-oncogene)
- CBLB (Cbl proto-oncogene B)
- CBLC (Cbl proto-oncogene C)
- CD2AP (CD2 associated protein)
- CDK9 (cyclin dependent kinase 9)
- CHL1 (cell adhesion molecule L1 like)
- DOK1 (docking protein 1)
- DOK2 (docking protein 2)
- DOK4 (docking protein 4)
- DOK5 (docking protein 5)
- DOK6 (docking protein 6)
- EGFR (epidermal growth factor receptor)
- ENTHD1 (ENTH domain containing 1)
- EPN1 (epsin 1)
- EPN2 (epsin 2)
- EPN3 (epsin 3)
- EPS15 (epidermal growth factor receptor pathway substrate 15)
- EPS15L1 (epidermal growth factor receptor pathway substrate 15 like 1)
- ERBB2 (erb-b2 receptor tyrosine kinase 2)
- ERBB3 (erb-b2 receptor tyrosine kinase 3)
- ERBB4 (erb-b2 receptor tyrosine kinase 4)
- FGF1 (fibroblast growth factor 1)
- FGF10 (fibroblast growth factor 10)
- FGF16 (fibroblast growth factor 16)
- FGF17 (fibroblast growth factor 17)
- FGF18 (fibroblast growth factor 18)
- FGF19 (fibroblast growth factor 19)
- FGF2 (fibroblast growth factor 2)
- FGF20 (fibroblast growth factor 20)
- FGF22 (fibroblast growth factor 22)
- FGF23 (fibroblast growth factor 23)
- FGF3 (fibroblast growth factor 3)
- FGF4 (fibroblast growth factor 4)
- FGF5 (fibroblast growth factor 5)
- FGF6 (fibroblast growth factor 6)
- FGF7 (fibroblast growth factor 7)
- FGF8 (fibroblast growth factor 8)
- FGF9 (fibroblast growth factor 9)
- FGFR2 (fibroblast growth factor receptor 2)
- FGFR3 (fibroblast growth factor receptor 3)
- FLRT2 (fibronectin leucine rich transmembrane protein 2)
- FLRT3 (fibronectin leucine rich transmembrane protein 3)
- FRK (fyn related Src family tyrosine kinase)
- FRS2 (fibroblast growth factor receptor substrate 2)
- FRS3 (fibroblast growth factor receptor substrate 3)
- FYN (FYN proto-oncogene, Src family tyrosine kinase)
- GAB1 (GRB2 associated binding protein 1)
- GRAP (GRB2 related adaptor protein)
- GRAP2 (GRB2 related adaptor protein 2)
- GRAPL (GRB2 related adaptor protein like)
- GRB2 (growth factor receptor bound protein 2)
- KL (klotho)
- KLB (klotho beta)
- L1CAM (L1 cell adhesion molecule)
- LCT (lactase)
- LCTL (lactase like)
- LRRK1 (leucine rich repeat kinase 1)
- LRRK2 (leucine rich repeat kinase 2)
- MAPK1 (mitogen-activated protein kinase 1)
- MAPK3 (mitogen-activated protein kinase 3)
- NCAM1 (neural cell adhesion molecule 1)
- NCK1 (NCK adaptor protein 1)
- NCK2 (NCK adaptor protein 2)
- NRP1 (neuropilin 1)
- PDGFA (platelet derived growth factor subunit A)
- PDGFB (platelet derived growth factor subunit B)
- PDGFRB (platelet derived growth factor receptor beta)
- PIK3CA (phosphatidylinositol-4,5-bisphosphate 3-kinase catalytic subunit alpha)
- PIK3CB (phosphatidylinositol-4,5-bisphosphate 3-kinase catalytic subunit beta)
- PIK3R1 (phosphoinositide-3-kinase regulatory subunit 1)
- PIK3R2 (phosphoinositide-3-kinase regulatory subunit 2)
- PLCG1 (phospholipase C gamma 1)
- PLCG2 (phospholipase C gamma 2)
- PTK2 (protein tyrosine kinase 2)
- PTK2B (protein tyrosine kinase 2 beta)
- PTPN11 (protein tyrosine phosphatase non-receptor type 11)
- PTPRQ (protein tyrosine phosphatase receptor type Q)
- RPS27A (ribosomal protein S27a)
- SDC1 (syndecan 1)
- SDC2 (syndecan 2)
- SDC3 (syndecan 3)
- SH3GL1 (SH3 domain containing GRB2 like 1, endophilin A2)
- SH3GL2 (SH3 domain containing GRB2 like 2, endophilin A1)
- SH3GL3 (SH3 domain containing GRB2 like 3, endophilin A3)
- SH3GLB1 (SH3 domain containing GRB2 like, endophilin B1)
- SH3GLB2 (SH3 domain containing GRB2 like, endophilin B2)
- SH3KBP1 (SH3 domain containing kinase binding protein 1)
- SHC1 (SHC adaptor protein 1)
- SHC2 (SHC adaptor protein 2)
- SHC3 (SHC adaptor protein 3)
- SHC4 (SHC adaptor protein 4)
- SOS1 (SOS Ras/Rac guanine nucleotide exchange factor 1)
- SOS2 (SOS Ras/Rho guanine nucleotide exchange factor 2)
- SRC (SRC proto-oncogene, non-receptor tyrosine kinase)
- UBA52 (ubiquitin A-52 residue ribosomal protein fusion product 1)
- UBB (ubiquitin B)
- UBBP4 (ubiquitin B pseudogene 4)
- UBC (ubiquitin C)
- VEGFA (vascular endothelial growth factor A)
- VEGFC (vascular endothelial growth factor C)
- YES1 (YES proto-oncogene 1, Src family tyrosine kinase)
